microRNA set: regulation of extrinsic apoptotic signaling pathway via death domain receptors (GO:1902041)
Species: Rattus norvegicus
Database: miEAA, GO Annotations indirect mature

microRNAs (1):
rno-miR-292-5p
